VMRCRCW KIDNEY
Homo sapiens, Enrichr library Cancer Cell Line Encyclopedia

Set type: genes highly expressed in a cancer cell line relative to other lines
Resource: https://portals.broadinstitute.org/ccle/home

Genes (128):
- A1CF (APOBEC1 complementation factor)
- ABCC6 (ATP binding cassette subfamily C member 6)
- ACSM5 (acyl-CoA synthetase medium chain family member 5)
- AFDN-DT (AFDN divergent transcript)
- AGBL3 (AGBL carboxypeptidase 3)
- AGXT2 (alanine--glyoxylate aminotransferase 2)
- ANGPTL4 (angiopoietin like 4)
- ANKRD33 (ankyrin repeat domain 33)
- ANKS3 (ankyrin repeat and sterile alpha motif domain containing 3)
- ANP32D (acidic nuclear phosphoprotein 32 family member D)
- BEND7 (BEN domain containing 7)
- BHMT2 (betaine--homocysteine S-methyltransferase 2)
- BLZF1 (basic leucine zipper nuclear factor 1)
- C1QL1 (complement C1q like 1)
- C3orf85 (chromosome 3 open reading frame 85)
- C8G (complement C8 gamma chain)
- CA9 (carbonic anhydrase 9)
- CAPN12 (calpain 12)
- CCDC148 (coiled-coil domain containing 148)
- CCDC198 (coiled-coil domain containing 198)
- CDKL3 (cyclin dependent kinase like 3)
- CFAP97D1 (CFAP97 domain containing 1)
- COXFA4L2 (cytochrome c oxidase hypoxia associated subunit FA4L2)
- CRYM (crystallin mu)
- DCDC1 (doublecortin domain containing 1)
- DECR2 (2,4-dienoyl-CoA reductase 2)
- DGCR5 (DiGeorge syndrome critical region gene 5)
- DGKD (diacylglycerol kinase delta)
- DMGDH (dimethylglycine dehydrogenase)
- EDIL3 (EGF like and discoidin domains 3)
- EFCAB6 (EF-hand calcium binding domain 6)
- EFHB (EF-hand domain family member B)
- ENPP3 (ectonucleotide pyrophosphatase/phosphodiesterase 3)
- ERFE (erythroferrone)
- FAM13A (family with sequence similarity 13 member A)
- FAM215A (family with sequence similarity 215 member A)
- FGD5 (FYVE, RhoGEF and PH domain containing 5)
- GAL3ST1 (galactose-3-O-sulfotransferase 1)
- GLS (glutaminase)
- GLYAT (glycine-N-acyltransferase)
- GP6 (glycoprotein VI platelet)
- GUCY1A1 (guanylate cyclase 1 soluble subunit alpha 1)
- HNF4G (hepatocyte nuclear factor 4 gamma)
- HPS3 (HPS3 biogenesis of lysosomal organelles complex 2 subunit 1)
- HSD17B3 (hydroxysteroid 17-beta dehydrogenase 3)
- IL20RB (interleukin 20 receptor subunit beta)
- INTS4P1 (integrator complex subunit 4 pseudogene 1)
- ITPKA (inositol-trisphosphate 3-kinase A)
- IZUMO4 (IZUMO family member 4)
- KIF2B (kinesin family member 2B)
- KLHDC7A (kelch domain containing 7A)
- KLHL4 (kelch like family member 4)
- KRABD1-AS1 (KRABD1 antisense RNA 1)
- KRTAP9-4 (keratin associated protein 9-4)
- LAT (linker for activation of T cells)
- LGALS2 (galectin 2)
- LINC00102 (long independently transcribed non-coding RNA 102)
- LOC100130705
- LOC100130894
- LOC100132707
- LOC100288079
- LOC100289509
- LOC100505658
- LOC100505918 (uncharacterized LOC100505918)
- LOC100506105
- LOC100506380
- LOC100506421
- LOC100506498
- LOC100507311
- LOC100652995
- LOC149134
- LOC284080
- LOC339535
- LOC415056
- LOC440993
- LOC692247
- LOC84931
- LRRC3 (leucine rich repeat containing 3)
- MMP24 (matrix metallopeptidase 24)
- MYOM3 (myomesin 3)
- MYRF (myelin regulatory factor)
- NEB (nebulin)
- NPPB (natriuretic peptide B)
- NR1H4 (nuclear receptor subfamily 1 group H member 4)
- ODF4 (outer dense fiber of sperm tails 4)
- OOSP2 (oocyte secreted protein 2)
- PAPPA2 (pappalysin 2)
- PIEZO2 (piezo type mechanosensitive ion channel component 2)
- PITPNM3 (PITPNM family member 3)
- PLA2G1B (phospholipase A2 group IB)
- PNCK (pregnancy up-regulated nonubiquitous CaM kinase)
- POU5F1P3 (POU class 5 homeobox 1 pseudogene 3)
- POU5F1P4 (POU class 5 homeobox 1 pseudogene 4)
- PP12613 (uncharacterized LOC100192379)
- PPP1R37 (protein phosphatase 1 regulatory subunit 37)
- PSORS1C3 (psoriasis susceptibility 1 candidate 3)
- QRFPR (pyroglutamylated RFamide peptide receptor)
- RHO (rhodopsin)
- RHOXF1 (Rhox homeobox family member 1)
- RNF32 (ring finger protein 32)
- RPL32P3 (ribosomal protein L32 pseudogene 3)
- RPTOR (regulatory associated protein of MTOR complex 1)
- SERF2 (small EDRK-rich factor 2)
- SERPINB12 (serpin family B member 12)
- SLC15A1 (solute carrier family 15 member 1)
- SLC17A3 (solute carrier family 17 member 3)
- SLC19A4P (solute carrier family 19 member 4, pseudogene)
- SLITRK2 (SLIT and NTRK like family member 2)
- SPATA31G1 (SPATA31 subfamily G member 1)
- SYCE1L (synaptonemal complex central element protein 1 like)
- TAAR9 (trace amine associated receptor 9)
- TEX56P (testis expressed 56, pseudogene)
- TIMD4 (T cell immunoglobulin and mucin domain containing 4)
- TMCC1 (transmembrane and coiled-coil domain family 1)
- TMEM140 (transmembrane protein 140)
- TMEM232 (transmembrane protein 232)
- TMEM44 (transmembrane protein 44)
- TMEM86B (transmembrane protein 86B)
- TPK1 (thiamin pyrophosphokinase 1)
- TTTY10 (testis expressed transcript, Y-linked 10)
- TUBA4B (tubulin alpha 4b)
- UGT2A3 (UDP glucuronosyltransferase family 2 member A3)
- USH1C (USH1 protein network component harmonin)
- USP40 (ubiquitin specific peptidase 40)
- WBP2NL (WBP2 N-terminal like)
- ZNF436-AS1 (ZNF436 antisense RNA 1)
- ZNF717 (zinc finger protein 717)
- ZNF80 (zinc finger protein 80)
